ligand-gated channel activity
Homo sapiens, Harmonizome dataset GO Molecular Function Annotations 2025

Catalysis of the transmembrane transfer of a solute by a channel that opens when a specific ligand has been bound by the channel complex or one of its constituent parts. (Gene Ontology, GO_0022834)

Link: http://amigo.geneontology.org/amigo/term/GO:0022834
Set type: molecular function
Association: gene-molecular function associations from curated gene annotations
Measurement: association by literature curation

Genes (17):
- ANXA6 (annexin A6)
- BEST1 (bestrophin 1)
- CHRNA3 (cholinergic receptor nicotinic alpha 3 subunit)
- CHRNA4 (cholinergic receptor nicotinic alpha 4 subunit)
- CHRNA5 (cholinergic receptor nicotinic alpha 5 subunit)
- CHRNB1 (cholinergic receptor nicotinic beta 1 subunit)
- CHRNB2 (cholinergic receptor nicotinic beta 2 subunit)
- CHRNB4 (cholinergic receptor nicotinic beta 4 subunit)
- CNGA3 (cyclic nucleotide gated channel subunit alpha 3)
- CNGB1 (cyclic nucleotide gated channel subunit beta 1)
- GABRB1 (gamma-aminobutyric acid type A receptor subunit beta1)
- GPRIN1 (G protein regulated inducer of neurite outgrowth 1)
- KCNK1 (potassium two pore domain channel subfamily K member 1)
- KCNK2 (potassium two pore domain channel subfamily K member 2)
- P2RX2 (purinergic receptor P2X 2)
- P2RX5 (purinergic receptor P2X 5)
- ZACN (zinc activated ion channel)
